# assembly of large subunit precursor of preribosome

Organism: Escherichia coli K-12
Source: Gene Ontology annotations
Aspect: biological process
Evidence codes: IEA electronic annotation; IGI genetic interaction; IMP mutant phenotype

The aggregation, arrangement and bonding together of a set of components to form the large subunit precursor of the preribosome.

Genes annotated directly (3):
- rplV (50S ribosomal subunit protein L22): acts upstream of or within, IMP PMID:17956547
- rpmA (50S ribosomal subunit protein L27): involved in, IGI with UniProtKB:O67650 PMID:11673426; IEA
- yjgA (putative ribosome biogenesis factor YjgA): involved in, IEA

Identifier: GO:1902626
Synonyms: preribosome, large subunit precursor formation
Parent terms: is a protein-RNA complex assembly; part of ribosomal large subunit assembly
